Abnormality Of The Metaphysis
Homo sapiens, Harmonizome dataset DisGeNET Gene-Disease Associations

Link: https://www.disgenet.org/browser/0/1/0/C4025814
Set type: disease
Association: gene-disease associations curated from genetic association studies
Measurement: genetic association by data aggregation from genome-wide association and other genetic association studies

Genes (95):
- ABCC9 (ATP binding cassette subfamily C member 9)
- ACP5 (acid phosphatase 5, tartrate resistant)
- ACSL4 (acyl-CoA synthetase long chain family member 4)
- ADA (adenosine deaminase)
- AMER1 (APC membrane recruitment protein 1)
- AMMECR1 (AMMECR nuclear protein 1)
- ANKH (ANKH inorganic pyrophosphate transport regulator)
- ANTXR1 (ANTXR cell adhesion molecule 1)
- ATP7A (ATPase copper transporting alpha)
- B3GALT6 (beta-1,3-galactosyltransferase 6)
- CANT1 (calcium activated nucleotidase 1)
- CASR (calcium sensing receptor)
- CCDC8 (coiled-coil domain containing 8 subunit of 3M complex)
- CEP120 (centrosomal protein 120)
- CHD7 (chromodomain helicase DNA binding protein 7)
- CLCN7 (Cl-/H+ antiporter 7)
- COL10A1 (collagen type X alpha 1 chain)
- COL11A1 (collagen type XI alpha 1 chain)
- COL11A2 (collagen type XI alpha 2 chain)
- COL2A1 (collagen type II alpha 1 chain)
- COMP (cartilage oligomeric matrix protein)
- CUL7 (cullin 7)
- DCLRE1C (DNA cross-link repair 1C)
- DNAJC21 (DnaJ heat shock protein family (Hsp40) member C21)
- DYM (dymeclin)
- DYNC2H1 (dynein cytoplasmic 2 heavy chain 1)
- DYNC2I1 (dynein 2 intermediate chain 1)
- DYNC2I2 (dynein 2 intermediate chain 2)
- DYNC2LI1 (dynein cytoplasmic 2 light intermediate chain 1)
- EED (embryonic ectoderm development)
- EFL1 (elongation factor like GTPase 1)
- EIF2AK3 (eukaryotic translation initiation factor 2 alpha kinase 3)
- EXOC6B (exocyst complex component 6B)
- EXT1 (exostosin glycosyltransferase 1)
- EXT2 (exostosin glycosyltransferase 2)
- EZH2 (enhancer of zeste 2 polycomb repressive complex 2 subunit)
- FBN1 (fibrillin 1)
- FGFR3 (fibroblast growth factor receptor 3)
- FLNA (filamin A)
- GJA1 (gap junction protein alpha 1)
- GPC6 (glypican 6)
- HSPG2 (heparan sulfate proteoglycan 2)
- IDH1 (isocitrate dehydrogenase (NADP(+)) 1)
- IDH2 (isocitrate dehydrogenase (NADP(+)) 2)
- IFT122 (intraflagellar transport 122)
- IFT140 (intraflagellar transport 140)
- IFT172 (intraflagellar transport 172)
- IFT43 (intraflagellar transport 43)
- IFT52 (intraflagellar transport 52)
- IFT80 (intraflagellar transport 80)
- IL2RG (interleukin 2 receptor subunit gamma)
- IL7R (interleukin 7 receptor)
- INPPL1 (inositol polyphosphate phosphatase like 1)
- KCNE5 (potassium voltage-gated channel subfamily E regulatory subunit 5)
- KCNJ8 (potassium inwardly rectifying channel subfamily J member 8)
- LEMD3 (LEM domain containing 3)
- LIG4 (DNA ligase 4)
- LMBR1 (limb development membrane protein 1)
- MAP3K7 (mitogen-activated protein kinase kinase kinase 7)
- MMP13 (matrix metallopeptidase 13)
- NOTCH3 (notch receptor 3)
- NSD1 (nuclear receptor binding SET domain protein 1)
- OBSL1 (obscurin like cytoskeletal adaptor 1)
- OCRL (OCRL inositol polyphosphate-5-phosphatase)
- P4HB (prolyl 4-hydroxylase subunit beta)
- PCNT (pericentrin)
- PDGFRB (platelet derived growth factor receptor beta)
- PHEX (phosphate regulating endopeptidase X-linked)
- PTDSS1 (phosphatidylserine synthase 1)
- PTH1R (parathyroid hormone 1 receptor)
- PTPN11 (protein tyrosine phosphatase non-receptor type 11)
- RAG1 (recombination activating 1)
- RAG2 (recombination activating 2)
- SBDS (SBDS ribosome maturation factor)
- SEC24D (SEC24 homolog D, COPII component)
- SHOX (SHOX homeobox)
- SKI (SKI proto-oncogene)
- SLC26A2 (solute carrier family 26 member 2)
- SLC29A3 (solute carrier family 29 member 3)
- SLC39A13 (solute carrier family 39 member 13)
- SMAD4 (SMAD family member 4)
- SNX10 (sorting nexin 10)
- SRP54 (signal recognition particle 54)
- SUZ12 (SUZ12 polycomb repressive complex 2 subunit)
- TBXAS1 (thromboxane A synthase 1)
- TCIRG1 (T cell immune regulator 1, ATPase H+ transporting V0 subunit a3)
- TNFSF11 (TNF superfamily member 11)
- TONSL (tonsoku like, DNA repair protein)
- TRIP11 (thyroid hormone receptor interactor 11)
- TRPV4 (transient receptor potential cation channel subfamily V member 4)
- TTC21B (tetratricopeptide repeat domain 21B)
- VDR (vitamin D receptor)
- WDR19 (WD repeat domain 19)
- WDR35 (WD repeat domain 35)
- XYLT1 (xylosyltransferase 1)
